positive regulation of smooth muscle cell migration (GO:0014911)
Rattus norvegicus, miEAA, GO Annotations indirect mature

microRNAs (18):
rno-let-7a-5p, rno-miR-1-3p, rno-miR-133a-3p, rno-miR-141-3p, rno-miR-15b-5p, rno-miR-16-5p, rno-miR-17-5p, rno-miR-181c-5p, rno-miR-18a-5p, rno-miR-199a-5p, rno-miR-206-3p, rno-miR-23b-5p, rno-miR-25-3p, rno-miR-27a-3p, rno-miR-30c-5p, rno-miR-320-3p, rno-miR-34a-5p, rno-miR-92b-3p
